protein deneddylation
Aspergillus nidulans FGSC A4, Gene Ontology annotations

The removal of a ubiquitin-like protein of the NEDD8 type from a protein.

Identifier: GO:0000338
Parent terms: is a protein modification by small protein removal
Aspect: biological process
Evidence codes: IBA biological aspect of ancestor; IDA direct assay; IEA electronic annotation; IMP mutant phenotype; TAS traceable author statement

Genes annotated directly (8):
- csnG: involved in, IBA
- csnE (protein csnE): involved in, IEA | acts upstream of or within, TAS PMID:21062371
- csnH: involved in, IEA
- ANIA_10456 (Ulp1 protease family protein): involved in, IBA; IEA | acts upstream of or within, IDA PMID:23408908; IMP PMID:23408908
- ANIA_00927 (putative 26S proteasome-associated ubiquitin C-terminal hydrolase): involved in, IEA
- csnA: involved in, IBA
- csnF: involved in, IEA
- csnB: involved in, IBA
